NONMMUG014508
Mus musculus, miEAA, NPInter mature

microRNAs (2):
mmu-miR-425-5p mmu-miR-489-3p
